# TWIST2 (twist family bHLH transcription factor 2)

Organism: Homo sapiens
Source: ChEA3 tissue library, all tissues
Content: genes co-expressed with the factor in samples of this tissue

Co-expressed genes (300):
ADAM33, MRGPRF, CD248, FBLN2, PRRX2, VASN, FBLN1, RECK, MXRA8, COL6A2, EFEMP2, FBLN5, CEMIP, PODN, ACKR4, TNFRSF11B, IGFBP6, ADGRA2, COL6A1, PCOLCE, MMP2, GAS6, RCN3, TMEM119, OSR2,
EHD2, PSG5, GREM1, SLIT3, LOXL1, IGFBP4, MRC2, PDGFRB, COL1A1, TIMP2, C1R, COL12A1, FSTL1, PAMR1, ADM, COPZ2, COL16A1, THY1, ADAMTS2, LOX, PARVA, NFATC4, CLMP, BDKRB2, LAYN,
CCDC80, CREB3L1, MXRA5, EMILIN1, DDR2, ISLR, MKX, FRMD6, EVC, VEGFC, LRP1, SYDE1, COL1A2, CTSK, PCDHGA12, CAVIN1, SCARF2, MYL9, SVEP1, LGALS1, SSC5D, KCNK2, TRAM2, CPZ, EXT1,
PRRX1, LAMA4, DCN, LAMB2, FBN1, FKBP10, LOXL2, PTGIS, COL6A3, EVA1B, WNT5B, C1S, CYB5R3, SERPINH1, RRAS, THBS1, KANK2, ANGPTL2, THBS2, LAMC1, CKAP4, HEG1, ITGBL1, CITED2, SERPINE2,
GPR176, NBL1, PTK7, FKBP9, QSOX1, CYBRD1, PTX3, SH3PXD2A, ADGRD1, LTBP2, STC2, KIRREL1, MYO1C, LPAR1, PTGFR, COL5A1, NGF, B3GNT9, TWIST1, FAM180A, SOD3, TGFB1I1, CDH11, XG, ZCCHC24,
RAB11FIP5, DRAM1, ELN, MFAP4, IGFBP3, PLPP3, TPM4, SELENOM, GAS1, LRRC15, CD81, MARVELD1, ALDH1L2, MYLK, CCBE1, CD151, CCN1, NDST1, WNT5A, PXDC1, USP53, TRNP1, DKK3, LMNA, WNT2,
RARG, P3H3, PCDHGB5, FN1, DAB2, MMP14, NID1, CRIM1, CHPF2, COLEC12, CAV1, CYTH3, CRTAP, MYOF, TNC, MFGE8, TSPAN4, ATP2B4, TPM2, TWSG1, NIBAN2, ATP8B2, CLDN11, MARCHF4, PHLDA3,
SRPX, PDGFRA, HTRA1, PRSS12, ECM1, FGF2, CERCAM, NID2, SNX33, FAM20C, OXTR, TAGLN, RPS6KA2, TRIOBP, SOCS5, ADAMTS1, AHRR, OSMR, CALU, SULF1, SLC39A13, SNX9, MASP1, GALNT5, IL1R1,
KRTAP1-5, OAF, PXDN, CTIF, SORBS3, MEGF6, TBX5, IGFBP5, TBX3, GPX8, ACTN1, CTHRC1, SMPD1, JDP2, NFIX, AEBP1, MME, HOXA11, SDF4, PDCD1LG2, VGLL3, IRAG1, PLOD1, HDLBP, CNOT12,
NEK7, RAB3IL1, SEC61A1, GPC1, MMP3, NAGLU, LRP10, SSTR1, TUBB6, PALM2AKAP2, ANTXR1, ITGA11, ADAMTSL1, GLIS1, ANXA5, SEPTIN11, CPXM2, FGF5, ABL1, ITGB1, RNH1, CALD1, PHETA2, POFUT2, RHBDF1,
SLC12A4, AC090094.1, CCDC71L, COL5A2, TFE3, PDLIM7, LIMA1, JCAD, TEAD1, ARHGEF17, FAM114A1, ZBTB47, GNG12, BMP1, TBX18, EPAS1, NT5E, LAMB1, DKK1, MXRA7, ITGB5, SEC24D, LRRC32, VIM, SH3BP4,
SASH1, LMO7, LAMA2, TRIP6, TAX1BP3, PCDH18, FZD2, SLC2A10, SNAI2, NTN4, TMTC1, BDNF, ALPK2, ANXA6, KDELR3, CAVIN3, FGFR1, SHC1, DSEL, LRRN4CL, SPARC, CDC42EP1, TMEM47, MFAP5, SHOX2
